# oxoglutarate dehydrogenase complex

Organism: Homo sapiens
Source: Gene Ontology annotations
Aspect: cellular component
Evidence codes: IBA biological aspect of ancestor; IDA direct assay; IEA electronic annotation; ISO sequence orthology; ISS sequence or structural similarity; NAS non-traceable author statement; TAS traceable author statement

A multi-enzyme complex that catalyzes the oxidative decarboxylation of alpha-ketoglutarate (also known as 2-oxoglutarate) to form succinyl-CoA. The complex comprises multiple copies of three enzymes referred to as E1, E2 and E3: oxoglutarate dehydrogenase (lipoamide) (E1), dihydrolipoamide S-succinyltransferase (E2) and dihydrolipoamide dehydrogenase (E3). Additional proteins may also be present.

Genes annotated directly (8):
- ABHD11 (abhydrolase domain containing 11): part of, IDA PMID:32792488
- BCKDK (branched chain keto acid dehydrogenase kinase): part of, TAS PMID:11839747; ISS; IEA
- DLD (dihydrolipoamide dehydrogenase): part of, IDA PMID:29211711; NAS PMID:36854377; IBA; IEA
- DLST (dihydrolipoamide S-succinyltransferase): part of, IDA PMID:29211711; NAS PMID:36854377; IEA
- KAT2A (lysine acetyltransferase 2A): colocalizes with, IDA PMID:29211711
- KGD4 (alpha-ketoglutarate dehydrogenase subunit 4): part of, NAS PMID:36854377; ISO; ISS; IBA; 1 more
- OGDH (oxoglutarate dehydrogenase): part of, IDA PMID:29211711; NAS PMID:36854377; IBA; IEA
- OGDHL (oxoglutarate dehydrogenase L): part of, IBA

Identifier: GO:0045252
Synonyms: alpha-ketoglutarate dehydrogenase complex; dihydrolipoamide S-succinyltransferase complex; KGDHC
Parent terms: is a tricarboxylic acid cycle heteromeric enzyme complex; is a alpha-ketoacid dehydrogenase complex; is a transferase complex
